EPB41L4A (Homo sapiens): relations recorded in curated interaction databases

EPB41L4A interacts with ABLIM1 (BioGRID) [PMID 34079125]; ACOT9 (BioGRID) [PMID 34079125]; ADD1 (BioGRID) [PMID 34079125]; ADD3 (BioGRID) [PMID 34079125]; ANK3 (BioGRID) [PMID 34079125]; ANKRD26 (BioGRID) [PMID 34079125]; AP3M1 (BioGRID) [PMID 34079125]; APC (BioGRID) [PMID 34079125]; APP (BioGRID) [PMID 21832049]; ATP2B1 (BioGRID) [PMID 34079125]; BASP1 (BioGRID) [PMID 34079125]; CANT1 (BioGRID) [PMID 33961781]; CASK (BioGRID) [PMID 34079125]; CCDC88A (BioGRID) [PMID 34079125]; CCT2 (BioGRID) [PMID 33961781]; CCT3 (BioGRID) [PMID 33961781]; CCT4 (BioGRID) [PMID 33961781]; CCT5 (BioGRID) [PMID 33961781]; CCT6A (BioGRID) [PMID 33961781]; CCT6B (BioGRID) [PMID 33961781]; CCT7 (BioGRID) [PMID 33961781]; CDC42BPA (BioGRID) [PMID 34079125]; CEP89 (BioGRID) [PMID 34079125]; CTNNA1 (BioGRID) [PMID 34079125]; CTNND1 (BioGRID) [PMID 34079125].
EPB41L4A interacts with DIRAS3 (BioGRID) [PMID 34079125]; DLG1 (BioGRID) [PMID 34079125]; DLG5 (BioGRID) [PMID 34079125]; DSC2 (BioGRID) [PMID 34079125]; DSG2 (BioGRID) [PMID 34079125]; DST (BioGRID) [PMID 34079125]; DTNA (BioGRID) [PMID 34079125]; DVL1 (BioGRID) [PMID 34079125]; DVL2 (BioGRID) [PMID 34079125]; DVL3 (BioGRID) [PMID 33961781, 34079125]; EFNB1 (BioGRID) [PMID 34079125]; EFR3A (BioGRID) [PMID 34079125]; EFR3B (BioGRID) [PMID 34079125]; EPB41L1 (BioGRID) [PMID 34079125]; EPB41L5 (BioGRID) [PMID 34079125]; EPHA2 (BioGRID) [PMID 34079125]; EPPK1 (BioGRID) [PMID 34079125]; ERBIN (BioGRID) [PMID 34079125]; FAM131B (BioGRID) [PMID 34079125]; FAM171A1 (BioGRID) [PMID 34079125]; FAM171A2 (BioGRID) [PMID 34079125]; FAM171B (BioGRID) [PMID 34079125]; FAM83B (BioGRID) [PMID 34079125]; FARP1 (BioGRID) [PMID 34079125]; FERMT2 (BioGRID) [PMID 34079125].
EPB41L4A interacts with FGFR1 (BioGRID) [PMID 33961781]; FLOT2 (BioGRID) [PMID 34079125]; FRS2 (BioGRID) [PMID 34079125]; GAB1 (BioGRID) [PMID 34079125]; HNRNPH1 (BioGRID) [PMID 26760575]; JPH1 (BioGRID) [PMID 34079125]; JUP (BioGRID) [PMID 34079125]; KANK2 (BioGRID) [PMID 34079125]; KCNB2 (BioGRID) [PMID 34079125]; KIAA1217 (BioGRID) [PMID 34079125]; KIDINS220 (BioGRID) [PMID 34079125]; LLGL1 (BioGRID) [PMID 34079125]; LSR (BioGRID) [PMID 34079125]; LZTS2 (BioGRID) [PMID 34079125]; MACF1 (BioGRID) [PMID 34079125]; MAP4K4 (BioGRID) [PMID 34079125]; MARK2 (BioGRID) [PMID 34079125]; MARK3 (BioGRID) [PMID 34079125]; MDN1 (BioGRID) [PMID 34079125]; MIB1 (BioGRID) [PMID 27510968]; MINK1 (BioGRID) [PMID 34079125]; MPDZ (BioGRID) [PMID 34079125]; MPP7 (BioGRID) [PMID 34079125]; MYO1B (BioGRID) [PMID 34079125]; MYO1D (BioGRID) [PMID 34079125].
EPB41L4A interacts with NECTIN2 (BioGRID) [PMID 34079125]; NIBAN2 (BioGRID) [PMID 34079125]; NME2P1 (BioGRID) [PMID 33961781]; NOTCH2 (BioGRID) [PMID 34079125]; NUMB (BioGRID) [PMID 34079125]; OCLN (BioGRID) [PMID 34079125]; PALM (BioGRID) [PMID 34079125]; PALM2AKAP2 (BioGRID) [PMID 34079125]; PALS1 (BioGRID) [PMID 34079125]; PARD3 (BioGRID) [PMID 34079125]; PATJ (BioGRID) [PMID 34079125]; PCDH7 (BioGRID) [PMID 34079125]; PHACTR4 (BioGRID) [PMID 34079125]; PHLDB2 (BioGRID) [PMID 34079125]; PI4KA (BioGRID) [PMID 34079125]; PKHD1 (BioGRID) [PMID 34079125]; PKP2 (BioGRID) [PMID 34079125]; PKP4 (BioGRID) [PMID 34079125]; PLEKHA1 (BioGRID) [PMID 34079125]; PLEKHA5 (BioGRID) [PMID 34079125]; PLK1 (BioGRID) [PMID 34079125]; PPFIA1 (BioGRID) [PMID 34079125]; PPFIBP1 (BioGRID) [PMID 34079125]; PPP1R13B (BioGRID) [PMID 34079125]; PSD3 (BioGRID) [PMID 34079125].
EPB41L4A interacts with PTPN13 (BioGRID) [PMID 34079125]; RASAL2 (BioGRID) [PMID 34079125]; RASSF8 (BioGRID) [PMID 34079125]; ROR2 (BioGRID) [PMID 34079125]; SCRIB (BioGRID) [PMID 34079125]; SLC12A2 (BioGRID) [PMID 34079125]; SLC19A1 (BioGRID) [PMID 34079125]; SLC39A10 (BioGRID) [PMID 34079125]; SLC3A2 (BioGRID) [PMID 34079125]; SLC4A7 (BioGRID) [PMID 34079125]; SLC6A15 (BioGRID) [PMID 34079125]; SNAP23 (BioGRID) [PMID 34079125]; SPTAN1 (BioGRID) [PMID 34079125]; SPTBN1 (BioGRID) [PMID 34079125]; SRPK1 (IntAct/BioGRID) [PMID 23602568]; SRPK2 (IntAct/BioGRID) [PMID 23602568]; TCP1 (BioGRID) [PMID 33961781]; TNS2 (IntAct/BioGRID) [PMID 25814554]; TRIM25 (BioGRID) [PMID 29117863]; TRIP13 (BioGRID) [PMID 34079125]; TUBB2A (BioGRID) [PMID 34079125]; UNC119 (BioGRID) [PMID 33961781]; USP6NL (BioGRID) [PMID 34079125]; UTRN (BioGRID) [PMID 34079125]; VANGL1 (BioGRID) [PMID 34079125].
EPB41L4A interacts with VANGL2 (BioGRID) [PMID 34079125]; WDR6 (BioGRID) [PMID 34079125]; XPR1 (BioGRID) [PMID 34079125]; ZDHHC5 (BioGRID) [PMID 34079125].